Organism: Homo sapiens
Source: Probes & Drugs

Targets (15):
- TUBA3C (tubulin alpha 3c): inhibitor; drug target
- TUBB3 (tubulin beta 3 class III): inhibitor; drug target
- TUBB6 (tubulin beta 6 class V): inhibitor; drug target
- TUBB (tubulin beta class I): inhibitor; drug target
- TUBB4A (tubulin beta 4A class IVa): inhibitor; drug target
- TUBB4B (tubulin beta 4B class IVb): inhibitor; drug target
- TUBB2B (tubulin beta 2B class IIb): inhibitor; drug target
- TUBA4A (tubulin alpha 4a): inhibitor; drug target
- TUBB2A (tubulin beta 2A class IIa): inhibitor; drug target
- TUBB8 (tubulin beta 8 class VIII): inhibitor; drug target
- TUBA3E (tubulin alpha 3e): inhibitor; drug target
- TUBA1B (tubulin alpha 1b): inhibitor; drug target
- TUBB1 (tubulin beta 1 class VI): inhibitor; drug target
- TUBA1C (tubulin alpha 1c): inhibitor; drug target
- TUBA1A (tubulin alpha 1a): inhibitor; drug target

Compound: CROLIBULIN
